# sick sinus syndrome

Organism: Caenorhabditis elegans
Source: Alliance of Genome Resources disease annotations
Evidence codes: IEA electronic annotation

A condition caused by dysfunctions related to the SINOATRIAL NODE including impulse generation (CARDIAC SINUS ARREST) and impulse conduction (SINOATRIAL EXIT BLOCK). It is characterized by persistent BRADYCARDIA, chronic ATRIAL FIBRILLATION, and failure to resume sinus rhythm following CARDIOVERSION. This syndrome can be congenital or acquired, particularly after surgical correction for heart defects.

Associated genes (10):
- unc-44 (AO66 ankyrin;Ankyrin-2;Trans-sialidase;UNC-44;ZU5 domain-containing protein): implicated via orthology, IEA based on ANK2 (Hsa)
- myo-2 (Myosin-2): implicated via orthology, IEA based on MYH6 (Hsa)
- srp-7 (Serpin domain-containing protein): implicated via orthology, IEA based on AGT (Hsa)
- gpb-1 (Guanine nucleotide-binding protein subunit beta-1;WD_REPEATS_REGION domain-containing protein): implicated via orthology, IEA based on GNB2 (Hsa)
- unc-54 (Myosin-4): implicated via orthology, IEA based on MYH6 (Hsa)
- srp-6 (Serpin domain-containing protein): implicated via orthology, IEA based on AGT (Hsa)
- myo-5 (MYOsin heavy chain structural genes): implicated via orthology, IEA based on MYH6 (Hsa)
- srp-2 (Serpin domain-containing protein): implicated via orthology, IEA based on AGT (Hsa)
- srp-8 (Serpin domain-containing protein): implicated via orthology, IEA based on AGT (Hsa)
- egl-19 (Voltage-dependent L-type calcium channel subunit alpha): implicated via orthology, IEA based on Cacna1d (Mmu)

Identifier: DOID:13884
Synonyms: Sick Sinus Node Syndrome; Sinus Node Disease; Sinus Node Diseases; sinus node dysfunction; sinus node infection
Parent terms: is a sinoatrial node disease; is a syndrome; is a Sinus Arrhythmia; is a Heart Block
